Organism: Mus musculus
Source: miEAA, GO Annotations indirect mature

microRNAs (3):
mmu-miR-183-5p, mmu-miR-30e-5p, mmu-miR-19a-3p

microRNA set: canonical Wnt signaling pathway involved in cardiac neural crest cell differentiation involved in heart development (GO:0061310)
